# Hyperphalangy of the 2nd finger

Organism: Homo sapiens
Source: Human Phenotype Ontology gene annotations

An accessory phalanx of the index (second) finger that is arranged linearly with the other phalanges. Hyperphalangy of the index finger results from an accessory ossification center at the metacarpophalangeal joint, resulting in radial deviation of the index finger. Note that this term refers only to this type of hyperphalangy.

Genes with this phenotype in their diseases (1):
- TGDS (TDP-glucose 4,6-dehydratase): Catel-Manzke syndrome (OMIM:616145)

Identifier: HP:0030368
Synonyms: Hyperphalangy of index finger
Parent terms: is a Finger hyperphalangy
